# Kinked Tail MP:0000585

Organism: Mus musculus
Source: Enrichr library MGI Mammalian Phenotype Level 4 2024
Set type: genes associated with a phenotype
Resource: http://www.informatics.jax.org/

Genes (110):
Acd, Aebp1, Apaf1, Axin1, Axin2, Bmp2, Bmp7, Brca1, Brca2, Cask, Cbs, Ccn3, Cdx2, Celsr1, Chst14, Chsy1, Crkl, Csf1r, Ctnnb1, Cyld, Cyp26a1, Cyp51, Dlg1, Dll3, Dmrt2,
Dse, Dst, Dvl2, Eda, Edar, Edaradd, Epha1, Epha2, Fgf3, Fgf9, Fgfr3, Fn1, Fos, Fzd7, Gen1, Grhl3, Hes7, Igf2bp1, Igf2r, Jag2, KIAA1217, Kntc1, Lfng, Tbx1, Lmx1a,
Lrp2, Lrp6, Mdfi, Mesp2, Mfsd12, Mtf2, Mthfr, Mycn, Myo10, Mysm1, Ndc1, Nkx3-2, Nog, Noto, Npr3, Nrarp, Nsdhl, Pa2g4, Pax1, Pax3, Plvap, Pofut1, Pole4, Prickle1, Psen1,
Ptch1, Pxdn, Ror2, Rpl24, Rpl31, Rpl38, Rpl5, Rps21, Rps7, Sall4, Sc5d, Scrib, Scube3, Sfn, Sfrp2, Smurf2, Sox11, Sox9, Sp8, Spred1, Surf1, T, Tbx6, Tfpi, Tgif1,
Thap11, Traf6, Trip13, Trp53, Twsg1, Usf2, Vangl2, Zbtb16, Zic2, Zic3
